Influenza A virus (A/SCk/HK/YU100/2002(H5N1)): curated Gene Ontology annotations
Source: UniProt-GOA
Evidence codes: ISS sequence or structural similarity

host cell cytoplasm (cellular component, GO:0030430)
- PA (Protein PA-X): located in, ISS

host cell nucleus (cellular component, GO:0042025)
- PA: located in, ISS
